TOV21G
Homo sapiens, Harmonizome dataset Achilles Cell Line Gene Essentiality Profiles

This cell line was initiated in October of 1991 from a patient of French-Canadian descent with no family history of ovarian cancer. (BRENDA Tissue and Enzyme Source Ontology, BTO_0005183)

Set type: cell line
Association: gene-cell line associations by sensitivity of cell line to gene knockdown
Measurement: relative cell proliferation

Increased fitness (172):
GUCY2C, TPMT, OPN5, DHTKD1, FTH1P3, IRAG2, GUCY2F, CHRNG, NR1H3, SULT4A1, CSGALNACT1, PTGER3, GRK7, FBXL5, CD7, PPIL4, BMPR2, MS4A6A, NFX1, TRIM45, MYO18A, SLC25A27, ANXA1, ZNF57, LRP12,
CYP4F22, ARHGAP20, PGM5, MTNR1B, ITGA2B, MCTP1, ADAMTS6, POLA2, ST3GAL5, CACNG4, G3BP1, UBL4B, CELSR1, TLR5, CD248, ADAMTS18, MAP2K3, S100A6, PGAM1, TMEM9, TLR6, PEBP1, TMPRSS11D, M6PR, TMEM14A,
CYP21A1P, OSTM1, LDLRAP1, CASP7, AHCYL1, ITGB1, ACSM1, BLOC1S1-RDH5, ATP12A, SSX8P, SSX1, OR6B3, UBE2H, MAP3K15, PIN1, CALU, B4GALNT4, SNX1, TRPS1, OTX2, UBQLN4, PARP12, MFNG, MAP3K2, PPP4R1L,
CLIP1, ILK, ATF2, CXCR1, KCNE4, REEP6, ROGDI, HTR7, SOX14, TRA2A, ZNF692, CYP21A2, CTSH, ZNF12, FBXO21, STX12, LRP1B, ARL13B, GH2, SERPINA2, CPNE3, SLC5A11, FGD5, TAF1A, ZNF621,
DPM1, PNPLA5, NDOR1, CSK, B3GNT4, TSHZ3, PGK2, DNM2, TFAP2C, SLCO4A1, GRK4, KCNB2, CYP4A22, ATP6V0A4, HOXA6, PIK3CB, HSPA4, SNTB1, OTUB2, AKAP14, CYBA, S100A13, ZNF275, CLXN, SYNJ2,
P2RY13, TP53BP1, HYAL1, AZIN1, PPID, TMEM209, PI4KB, KIR2DS1, UGT1A1, AQP3, LSAMP, NFE2L2, ALKBH7, SALL1, SNTB2, ARHGAP35, KRT12, SRD5A1, KDR, FOXK1, OR2H1, NTF3, ZNF775, PLCH1, PRICKLE1,
MBNL1, GALNT6, TEX30, SCD, SOX30, TSPAN17, LILRP2, PON1, ZP3, QKI, CHST12, SEMA7A, ADRB2, ANOS1, WWP2, SYT1, HPD, ZNF529, SLC17A7, ZNF563, DCLK3, HECW2

Decreased fitness (233):
TIMM50, MRPS28, NDUFA11, MRPL12, EXO1, CYC1, SYT15, SPNS1, ATP5F1EP2, PPT2-EGFL8, BUB1, VPS29, ZNF436, ZFAND3, HOXA9, PAN2, COX4I1, KLF15, COX7C, IK, TNIP1, AMDHD1, NDUFA10, ADAMDEC1, ATP5PD,
GSTP1, ARHGEF15, POT1, TRIR, EGLN1, TOPBP1, RNASE8, TSC1, WDR83, NDUFV1, MRPL37, SYT3, SLA2, DHX30, MDM4, TNS3, UQCRQ, TSC2, SLC14A2, TRIM17, CUL5, DLST, EIF2B3, PDHB, NDUFB10,
ANAPC2, MRPL38, NAPA, AIFM1, CHERP, USP7, DNAJA3, WFDC12, HCCS, ZNF358, KRT8, TAF2, SLC22A12, HLX, TERF1, TAF11, CRNN, RPS17, IMPDH2, NDUFS7, AHCY, HYLS1, EGFL7, PIM1, SLC4A2,
NUCLEOLIN, FOXE3, NDUFS1, VTA1, PDXK, DIMT1, VPS13D, XPR1, CYP17A1, ZNF581, ATP5PO, PYCR2, PEX3, KHDRBS1, BCL2L11, SLC10A4, ABCB1, NDUFA8, MED26, KCMF1, LSM4, ATF4, AGPAT5, ATP5F1C, S1PR3,
OGDH, SLC39A5, DLG5, TRIM36, DKC1, PAWR, COX11, CLEC7A, ABCD3, TATDN2, DDOST, OGT, UFC1, DDX46, LMO1, TOX2, ABCB7, PCSK6, SNX29, PCDHAC1, ZNF721, OR10R2, ALDH1A3, EWSR1, WEE1,
PPM1G, RPS15A, OGFOD2, CD84, URM1, TAF4, PRSS36, PMPCA, PCDHGA2, ZNF626, CRP, AOX1, PRP4K, RABL3, ERCC2, ZNF407, RPS18, SLX9, DHX37, PHKG2, RBBP6, BHMT2, NDUFB4, TAF3, PSME1,
ZFP36L1, BCS1L, FOXL1, NSMCE1, ELP1, MEN1, CCND2, HOXC5, MUL1, FOXD1, SLITRK5, ZNF143, PURA, ACAD9, SLC45A2, POLR2B, MYL7, POLG2, PLSCR2, SUZ12, TUBG1, MAGI1, DGKG, CCDC146, PRPF38A,
HSD17B10, PDAP1, DDB2, ASL, SLC25A18, CARD9, CHRNA4, FXR2, LIG1, CALML4, LIMK2, CAMK1G, CNNM4, TAS2R60, SRSF8, SLC25A3, EMSY, ATP5PB, RBM8A, UQCRC2, GJA9-MYCBP, UQCRC1, OR5AU1, HOXD11, KCNJ11,
RNPS1, ARID1B, SYTL2, PCDHA6, SHC4, GCLM, PRPF6, TRMT1, NDUFB7, H2BC3, H2BC5, MED20, SGO1, LGSN, ALG1, ZNF91, PPIE, CD151, STX5, OR2T1, RPA2, BRSK1, FOXB1, UTP4, EIF6,
UBE2D3, TFAP2A, IMPA2, RPS25, ALDH1A1, CLK3, POLR2C, H3C4
